Set: Yaba-like disease virus 87R protein (gene: 87R)
Species: Homo sapiens
Database: Enrichr library Virus-Host PPI P-HIPSTer 2020
Set type: human proteins that interact, or are predicted to interact, with a virus or viral protein
Resource: http://phipster.org/

Genes (21):
ARHGEF4, YWHAE, CD8A, SUMO1, SIRT1, SFN, BRCA1, CTNNB1, SQSTM1, TRIM28, YWHAZ, YWHAG, STAT3, YWHAQ, SRC, STAT1, YWHAB, GRB2, ATM, YWHAH, PFAS
